abnormal respiratory system morphology
Mus musculus (genes given as human orthologs), Harmonizome dataset MPO Gene-Phenotype Associations

A structural anomaly of the respiratoy system. (Human Phenotype Ontology, HP_0012252)

Link: http://www.informatics.jax.org/searches/Phat.cgi?id=MP:0002132
Set type: phenotype
Association: gene-phenotype associations from phenotyping studies of knockout mice
Measurement: association by various assays depending on phenotype

Genes (572):
ABCA1, ABCA12, ABCA3, ABCG1, ACAN, ACE2, ACKR3, ACVR2B, ADA, ADAM17, ADAMTS2, ADGRA2, ADGRF5, ADIPOQ, ADORA2A, ADRA2B, AFF4, AK7, AKAP12, AKR1A1, ALDH1A2, ALDH1A3, ALX1, ANGPT2, ANK3,
ANKH, ANO1, AP3B1, APAF1, APOE, AQP3, ARSB, ASCL1, ATF2, ATF5, ATMIN, ATP2A1, ATP7A, ATR, ATXN1L, B3GNT2, B4GALT1, BAG6, BBS1, BBS4, BCL2, BCLAF1, BID, BLOC1S6, BMAL1,
BMP5, BMP7, BMPER, BMPR2, BRAF, C3AR1, CACNA1H, CARM1, CASP3, CASP9, CAV1, CAV2, CAVIN1, CAVIN2, CBS, CBY1, CCDC39, CCDC40, CCKAR, CCN2, CDKN2C, CDO1, CDON, CEBPA, CEBPG,
CELSR1, CELSR3, CEP290, CFC1, CFTR, CHD2, CHD7, CHL1, CHRD, CHRNA7, CHUK, CIC, CIROZ, CISH, CITED2, CLCA1, CLEC1B, CLEC7A, CLIC5, CMKLR1, CNGA2, COL11A1, COL1A1, COL27A1, COL2A1,
COL3A1, COX4I2, CPB2, CPLANE1, CRB3, CREB1, CREBBP, CRH, CRHR1, CRK, CSF2, CSF2RB, CSK, CSRP3, CTNNB1, CTNNBIP1, CTSA, CTSK, CUX1, CXCR2, CXCR3, CYLD, CYP1A2, CYSLTR2, DAND5,
DAW1, DBNL, DCHS1, DEDD, DHCR7, DISP1, DKC1, DKK1, DLG1, DLX5, DLX6, DMRT2, DNAAF2, DNAAF3, DNAAF4, DNAH11, DNAH5, DNAI1, DNM1L, DOK7, DPCD, DPH1, DPPA4, DRC1, DUSP1,
DYNC2H1, E2F4, EBF2, EDA, EDARADD, EDN2, EFEMP2, EFNB2, EGFR, EGR1, ELK3, ELN, ENTPD1, EP300, EPAS1, EPHA3, ERRFI1, ESR1, ESR2, ETV5, EYA1, FAM20A, FAM20B, FAT4, FBLN1,
FBLN5, FBN1, FEN1, FENDRR, FEZF1, FEZF2, FGF10, FGF18, FGF23, FGF9, FGFR2, FGFR3, FGFRL1, FLNA, FOXC1, FOXF1, FOXG1, FOXJ1, FOXM1, FOXP2, FOXP3, FOXP4, FPR2, FRAS1, FREM1,
FREM2, FST, FSTL1, FUT8, FUZ, FXR1, FZD3, G3BP1, GAK, GAS1, GATA1, GATA4, GBE1, GDF1, GDF11, GFY, GIT1, GLCE, GLI2, GLI3, GPC3, GPI, GPR4, GRB10, GREM1,
GRHL2, GRIN1, GSC, GSX2, GTF2IRD1, GUCY1A1, GYS1, H2BC11, HAT1, HBEGF, HCK, HES1, HESX1, HEY2, HHAT, HHEX, HHIP, HIF3A, HIKESHI, HLX, HMGN5, HOPX, HOXA3, HOXA5, HPRT1,
HPS1, HS6ST1, HSD11B1, HSPA5, HSPB8, HYAL1, HYDIN, ID1, IDS, IFT140, IFT172, IFT25, IFT27, IFT74, IFT88, IGF1, IGF2R, IL13, IL33, IL4R, INPP5D, INSM1, INVS, ITGA3, ITGA8,
ITGA9, ITGB4, ITGB6, JMJD6, KCNQ1OT1, KDF1, KDM6B, KIF19, KIF27, KIF7, KIFAP3, KL, KLF2, KLF3, KMT5B, KRAS, KRT14, LAMA5, LAMB3, LAMC1, LDHA, LEFTY1, LFNG, LGALS1, LHX4,
LIPA, LMNB1, LMO7, LOX, LOXL1, LPCAT1, LPL, LRP2, LRP4, LRP6, LRRK2, LTB, LTBP4, LYST, LYZ, MAN1A2, MAPK6, MAPK8IP3, MARK2, MARVELD2, MED1, MEG3, MEGF8, MEIS1, MEX3C,
MGP, MGRN1, MIR155, MKKS, MKS1, MMP14, MMP2, MNS1, MORF4L1, MTAP, MYCN, MYOG, NABP2, NCF1, NDST1, NEDD4L, NEK6, NEK8, NEUROD1, NFE2L2, NFIB, NKX2-1, NKX2-3, NKX2-5, NKX2-8,
NME5, NODAL, NOG, NOL3, NOS2, NOS3, NOX4, NPAS3, NPC1, NPC2, NPR2, NPY1R, NPY2R, NR3C1, NRP2, NUBP1, NXNL2, ODAD2, OR8A1, OSR1, OTX2, PAK1IP1, PAM, PAX3, PAX6,
PAX7, PAX9, PBRM1, PBX1, PCSK5, PCSK6, PDGFA, PDGFC, PDGFRA, PDLIM7, PDPN, PECAM1, PGAP1, PHF14, PHIP, PIKFYVE, PITX2, PKD1, PKD1L1, PKD2, PKDCC, PLA2G15, PLAT, PLAU, PLAUR,
PLG, PLOD3, PLVAP, PNPLA2, POLB, POR, PPARGC1A, PRDM16, PRDX6, PRKRA, PROP1, PRRX1, PSEN1, PSEN2, PSKH1, PTGER4, PTGES3, PTGS2, PTH1R, PTHLH, PTK2, PTK7, PTPN11, PTPN22, PTPN6,
PURA, PYGO2, RAB38, RAF1, RAG1, RAI1, RARA, RARB, RARG, RASSF9, RC3H1, RC3H2, RDH10, REL, RELB, RET, RGN, RGS16, RIPK4, ROBO1, ROR1, ROR2, RORA, RPGRIP1L, RPL38,
RSPO2, RUNX2, RUNX3, RXFP1, RXRA, S1PR3, SAFB, SALL3, SATB2, SAV1, SC5D, SCGB1A1, SCNN1G, SCRIB, SEC23B, SEC24B, SELENON, SERPINB4, SERPINE1, SFN, SFTPA1, SFTPB, SFTPC, SFTPD, SGPL1,
SHARPIN, SHH, SIM2, SIX1, SIX3, SLC23A2, SLC27A4, SLC2A10, SLC35C1, SLIT3, SMAD9, SMPD1, SMPD3, SNORD50A, SNORD50B, SNX5, SOCS1, SOCS2, SOX11, SOX2, SOX4, SOX9, SP3, SP6, SP8,
SPDEF, SPEG, SPP1, SPTA1, SSR3, STAT6, STK11, STK36, STK40, SULF2, SYK, SYNE1, TAB1, TACR1, TBC1D32, TBX1, TBX21, TBX22, TCF21, TCOF1, TEKT2, TFAP2B, TGFB1, TGFB2, TGFB3,
THBD, THBS1, THY1, TIE1, TIMP3, TK1, TLR2, TLR4, TMEM38B, TMTC3, TNF, TNFRSF11A, TNNI3, TNS3, TOM1L2, TOMM5, TOP3B, TP53, TP63, TP73, TRAF4, TRIM71, TRIP11, TRPC2, TRPS1,
TSHZ1, TTC8, TTLL1, TWSG1, ULK4, VANGL2, VDAC3, VEGFA, VIP, WDPCP, WDR35, WNT2, WNT5A, WNT7B, WT1, WWTR1, XRCC2, ZEB1, ZFPM2, ZIC3, ZNF148, ZNF423
